# JAR_cell

Organism: Homo sapiens
Source: Enrichr library Jensen TISSUES
Set type: genes or proteins expressed in a tissue or cell type
Resource: http://tissues.jensenlab.org/

Genes (10):
TCOF1 FOLR3 STARD7 SPATA9 HLA-G GATAD1 LINC00261 PEX1 ETS2 LHCGR
